Organism: Mus musculus
Source: RegNetwork

Targets (567):
1700003M07Rik, 1700066B17Rik, 1810018F18Rik, 2200002D01Rik, 4732471J01Rik, 4930509K18Rik, 4930581F22Rik, 4933416M06Rik, 5730405O15Rik, 5830428M24Rik, 6430548M08Rik, 9130024F11Rik, A330023F24Rik, A330093E20Rik, A530013C23Rik, A630095N17Rik, Abcf3, Abhd17b, Abhd4, Abraxas2, Acadvl, Adgrf2, Adra1a, Adra1b, Ahcyl2,
Anapc15, Ank3, Anxa10, Anxa3, Apbb2, Ar, Arhgef10l, Arsg, Asah2, Asb5, Atosb, Atp1b1, AU040320, Bach1, Bag3, Batf3, Baz2a, BC031353, BC048644, Bcar1, Bend6, Bhlhe40, Bicdl1, Blmh, Bmpr1b,
Btk, Bud31, C2cd2, C730036E19Rik, Ca15, Ca4, Cab39, Camkv, Camta1, Ccdc70, Ccr10, Cemip, Chst4, Chst8, Cirbp, Clca2, Clcf1, Cldn6, Clic1, Clu, Cmas, Col5a1, Col7a1, Coq10b, Coq8b,
Cpa6, Cpeb4, Cpne8, Crabp2, Csf2, Csrnp1, Ctnna1, Ctps2, Cttnbp2nl, Cxcl14, D730001G18Rik, D930032P07Rik, Ddr1, Ddx52, Deaf1, Dgkg, Dnaja2, Dnajb5, Dusp4, Dvl2, Dynlt4, Dyrk1a, Dysf, E2f6, Eef1a1,
Eftud2, Eif1ax, Eif3j1, Eif3j2, Eif4e, Elf4, Elf5, Eml2, Eps8l3, Erbb3, Ercc1, Esr2, Ewsr1, Exd1, Eya1, F2, F3, Fads3, Faf1, Fam131c, Fam180a, Fbrs, Fbxo10, Fermt3, Fli1,
Fos, Fosb, Fosl1, Foxo6, Frmd4a, Ftl1, Gabarapl1, Gadd45b, Gan, Garin2, Gdnf, Gdpd3, Gigyf2, Gm13032, Gm14137, Gm15328, Gm15417, Gm16897, Gm19461, Gm20172, Gm9767, Gnas, Gnat2, Gpr68, Grhl3,
Grip1os2, Grpr, Gstp1, Gstp2, Hdac3, Heph, Hook2, Hoxd10, Hpcal4, Hpdl, Hs3st2, Hs3st3b1, Hspa12a, Hspa5, Hspb6, Hyal4, Ica1, Ift27, Ikzf3, Il11, Il4, Il5, Il6, Irf6, Itga7,
Jrk, Jun, Katnb1, Kcnh3, Kcnk10, Kcnk9, Kcnmb2, Kdm3a, Kif5a, Klhl21, Klhl30, Klk9, Krt4, Krtap15-1, Ldb3, Lepr, Lhx6, Lmna, Lonrf1, Lpin3, Lrrc49, Lrrc74b, Lrrfip2, Lrrn4cl, Lsp1,
Ltbp2, Ly9, Malt1, Map2k3os, Map3k14, Map7d1, Mapk10, Mapk11, Mapk12, Mapk13, Mapk14, Mapk8, Mapk9, Mapre2, Mbnl1, Mdc1, Me1, Men1, Mfsd11, Mgat4c, Mideas, Mir125b-2, Mir132, Mir139, Mir1932,
Mir1956, Mir195b, Mir1961, Mir212, Mir2136, Mir21b, Mir22, Mir22hg, Mir28c, Mir29b-2, Mir29c, Mir30a, Mir330, Mir5108, Mir5114, Mir5125, Mir5131, Mir5133, Mir6353, Mir6356, Mir6357, Mir6360, Mir6361, Mir6362, Mir6375,
Mir6409, Mir669n, Mir686, Mir688, Mir697, Mir711, Mir802, Mir9-3, Mmp7, mmu-miR-1186b, mmu-miR-1199-3p, mmu-miR-1199-5p, mmu-miR-125b-2-3p, mmu-miR-125b-5p, mmu-miR-132-3p, mmu-miR-132-5p, mmu-miR-139-3p, mmu-miR-139-5p, mmu-miR-140-3p, mmu-miR-140-5p, mmu-miR-148b-3p, mmu-miR-148b-5p, mmu-miR-149-3p, mmu-miR-149-5p, mmu-miR-150-3p,
mmu-miR-150-5p, mmu-miR-181c-3p, mmu-miR-181c-5p, mmu-miR-181d-3p, mmu-miR-181d-5p, mmu-miR-1929-3p, mmu-miR-1929-5p, mmu-miR-1957b, mmu-miR-1964-3p, mmu-miR-1964-5p, mmu-miR-196a-1-3p, mmu-miR-196a-2-3p, mmu-miR-196a-5p, mmu-miR-208b-3p, mmu-miR-208b-5p, mmu-miR-212-3p, mmu-miR-212-5p, mmu-miR-216a-3p, mmu-miR-216a-5p, mmu-miR-218-2-3p, mmu-miR-218-5p, mmu-miR-22-3p, mmu-miR-22-5p, mmu-miR-29b-2-5p, mmu-miR-29b-3p,
mmu-miR-29c-3p, mmu-miR-29c-5p, mmu-miR-3083-3p, mmu-miR-3083-5p, mmu-miR-3094-3p, mmu-miR-3094-5p, mmu-miR-3096a-3p, mmu-miR-3096a-5p, mmu-miR-3097-3p, mmu-miR-3097-5p, mmu-miR-30a-3p, mmu-miR-30a-5p, mmu-miR-30b-3p, mmu-miR-30b-5p, mmu-miR-30d-3p, mmu-miR-30d-5p, mmu-miR-3102-3p, mmu-miR-3102-3p.2-3p, mmu-miR-3102-5p, mmu-miR-3102-5p.2-5p, mmu-miR-3108-3p, mmu-miR-3108-5p, mmu-miR-3109-3p, mmu-miR-3109-5p, mmu-miR-326-3p,
mmu-miR-326-5p, mmu-miR-328-3p, mmu-miR-328-5p, mmu-miR-330-3p, mmu-miR-330-5p, mmu-miR-344e-3p, mmu-miR-344e-5p, mmu-miR-344h-3p, mmu-miR-344h-5p, mmu-miR-449a-3p, mmu-miR-449a-5p, mmu-miR-449b, mmu-miR-449c-3p, mmu-miR-449c-5p, mmu-miR-465a-3p, mmu-miR-465a-5p, mmu-miR-466b-3p, mmu-miR-466b-5p, mmu-miR-466f-5p, mmu-miR-466m-3p, mmu-miR-466m-5p, mmu-miR-467a-3p, mmu-miR-467a-5p, mmu-miR-467e-3p, mmu-miR-467e-5p,
mmu-miR-468-3p, mmu-miR-468-5p, mmu-miR-511-3p, mmu-miR-511-5p, mmu-miR-5615-3p, mmu-miR-5615-5p, mmu-miR-5619-3p, mmu-miR-5619-5p, mmu-miR-6416-3p, mmu-miR-6416-5p, mmu-miR-669a-3p, mmu-miR-669a-5p, mmu-miR-675-3p, mmu-miR-675-5p, mmu-miR-683, mmu-miR-684, mmu-miR-692, mmu-miR-802-3p, mmu-miR-802-5p, mmu-miR-9-3p, mmu-miR-9-5p, Morrbid, Myo1e, Myt1l, Nacc2,
Ndrg4, Nfe2l2, Ngf, Nherf2, Ninj2, Nisch, Nlk, Nol4l, Notch1, Npas4, Npr2, Nptx2, Nr0b1, Nrap, Nts, Nuak1, Nup98, Obscn, Olfm2, Olr1, Or4c126, Or52b2, Or5aq1, Or8b43, Or8g23,
Osbpl10, Ovol1, P2ry6, Pals1, Patj, Pawr, Pcdh10, Pcdh17, Pcdhga4, Pcdhgb1, Pcsk6, Pde4a, Pdia3, Pfdn4, Pgd, Phlda2, Phxr4, Pianp, Pick1, Pla2g2e, Plau, Plec, Plekhg4, Plekhh3, Plp2,
Pold4, Polr2h, Pou4f3, Ppl, Ppp1r13l, Ppp2r1b, Praf2, Prkar2a, Procr, Prok2, Prss33, Prx, Psmc2, Pth1r, Ptprr, Pusl1, Rab27b, Rab3d, Rabgap1l, Rarg, Rassf1, Rb1cc1, Rbbp7, Rbpjl, Rc3h1,
Rexo2, Rilp, Rin1, Rnf115, Rnf34, Rock2, Rom1, Rtn4rl1, Rtn4rl2, S100a2, S100a3, S100a4, Sack1h, Sall1, Sbk3, Scarf1, Sdcbp2, Sema3a, Septin4, Sertad1, Sfrp4, Sftpb, Sftpc, Sgsm2, Sh3kbp1,
Shc3, Shisal1, Sit1, Skida1, Slamf9, Slc14a2, Slc24a2, Slc26a1, Slc35e4, Slc38a2, Slc38a3, Slc3a2, Slc4a4, Slc67a1, Slc9a5, Smad3, Smarca2, Smarcb1, Sncb, Sncg, Soat2, Sos2, Sox6, Sox9, Spred3,
Sprr1a, Spry3, Spsb2, St7l, Stat5b, Stbd1, Stk40, Stoml2, Strn3, Stx16, Sv2b, Synpo, Taar4, Taf10, Taf4, Tbc1d17, Tcf12, Tcf3, Tex19.1, Tfpi2, Tgfbr2, Th, Tll1, Tmem131l, Tmem33,
Tmie, Tmprss13, Tnni3, Tpd52l2, Tppp2, Tprg1, Traf2, Traf3, Trib1, Ttc22, Tuba4a, Tubb3, Tubb4b, Tubb6, Txnrd1, Ubald1, Ubc, Ubxn4, Ucn2, Unk, Uso1, Uts2, Vapa, Vasp, Vdr,
Vgf, Vgll3, Vit, Vps13d, Wdr13, Xirp1, Ywhag, Zc3h12a, Zcwpw1, Zfp207, Zfp36, Zfp532, Zfp574, Zfp703, Zfp771, Zswim7, Zyx

Regulator: Jund (jun D proto-oncogene, AP-1 transcription factor subunit)
